microRNA set: positive regulation of interleukin-12 biosynthetic process
Species: Homo sapiens
Database: miEAA, miRPathDB GO Biological process mature

microRNAs (2):
- hsa-miR-146a-5p
- hsa-miR-146b-5p
